EWSR1
Homo sapiens, miEAA, NPInter precursor

microRNAs (5):
- hsa-mir-107
- hsa-mir-320a
- hsa-mir-3650
- hsa-mir-411
- hsa-mir-98
